# Transmembrane 9 superfamily members (TM9SF)

Organism: Homo sapiens
Source: HGNC gene groups

References: PMID:18796536.

Members (4):
TM9SF1 TM9SF2 TM9SF3 TM9SF4

Identifier: HGNC group 1239
